GO term: asymmetric synapse
Species: Homo sapiens
Database: Gene Ontology annotations
Description: A type of synapse occurring between an axon and a dendritic spine or dendritic shaft. Asymmetric synapses, the most abundant synapse type in the central nervous system, involve axons that contain predominantly spherical vesicles and contain a thickened postsynaptic density. Most or all synapses of this type are excitatory.
Identifier: GO:0032279
Synonyms: Gray's type I synapse
Parent terms: is a neuron to neuron synapse
Child terms with annotated genes: postsynaptic density (355); mossy fiber rosette (1); asymmetric, glutamatergic, excitatory synapse (17)
Aspect: cellular component
Further genes annotated only to more specific terms: 361
Evidence codes: IEA electronic annotation; ISS sequence or structural similarity

Genes annotated directly (6):
- SLC4A8 (solute carrier family 4 member 8): located in, ISS (part of brain); IEA
- GRM7 (glutamate metabotropic receptor 7): located in, ISS
- MECP2 (methyl-CpG binding protein 2): is active in, IEA
- SLC1A1 (solute carrier family 1 member 1): located in, ISS; ISS (part of hippocampal neuron; part of CA1 field of hippocampus; part of hippocampal neuron; part of CA3 field of hippocampus)
- ARFGEF2 (ARF guanine nucleotide exchange factor 2): located in, ISS; IEA
- GRIA2 (glutamate ionotropic receptor AMPA type subunit 2): located in, ISS (part of CA1 field of hippocampus)

Genes annotated directly: located in, IEA (5):
GRIA1 ADORA2A CHRM1 ADORA1 GSG1L
